Organism: Mus musculus (genes given as human orthologs)
Source: Harmonizome dataset MPO Gene-Phenotype Associations
Set type: phenotype
Association: gene-phenotype associations from phenotyping studies of knockout mice
Measurement: association by various assays depending on phenotype

Genes (15):
- AGTR2 (angiotensin II receptor type 2)
- CAV1 (caveolin 1)
- EFNA1 (ephrin A1)
- HOXB4 (homeobox B4)
- KDM6A (lysine demethylase 6A)
- KLK3 (kallikrein related peptidase 3)
- MEN1 (menin 1)
- MYL2 (myosin light chain 2)
- MYLK3 (myosin light chain kinase 3)
- OPA3 (outer mitochondrial membrane lipid metabolism regulator OPA3)
- PDLIM3 (PDZ and LIM domain 3)
- PPARG (peroxisome proliferator activated receptor gamma)
- RYR2 (ryanodine receptor 2)
- SH3PXD2B (SH3 and PX domains 2B)
- TXNRD2 (thioredoxin reductase 2)

Gene set: thin interventricular septum
decreased thickness of the wall between the two lower chambers of the heart (Mammalian Phenotype Ontology, MP_0010725)
Link: http://www.informatics.jax.org/searches/Phat.cgi?id=MP:0010725
